congenital central hypoventilation syndrome
Homo sapiens, Rat Genome Database disease ontology annotations

An autonomic nervous system disease characterized by reduced responsiveness of the respiratory center to carbon dioxide, diminished pupillary light responses, and other symptoms related to defects in the autonomic nervous system and that has material basis in most commonly heterozygous mutation in the PHOX2B gene on chromosome 4p13 and less frequently mutations in the RET, GDNF, EDN3, BDNF, or ASCL1 genes.

Identifier: DOID:0060731
Synonyms: CCHS; congenital central alveolar hypoventilation syndrome; congenital central hypoventilation; congenital failure of autonomic control; congenital Ondine curse; idiopathic congenital central alveolar hypoventilation
Parent terms: is a autosomal dominant disease; is a physical disorder; is a autonomic nervous system disease; is a syndrome; is a Hypoventilation; is a central sleep apnea
Child terms with annotated genes: Congenital Central Hypoventilation Syndrome 1 (2); Congenital Central Hypoventilation Syndrome 2 and Autonomic Dysfunction (1); Congenital Central Hypoventilation Syndrome 3 (1)
Evidence codes: EXP inferred from experiment; IAGP association of genotype and phenotype; ISS sequence or structural similarity

Genes annotated directly (6):
- BDNF (brain derived neurotrophic factor): IAGP PMID:11840487
- EDN3 (endothelin 3): EXP from CTD PMID:8696331
- GDNF (glial cell derived neurotrophic factor): EXP from CTD PMID:9497256; IAGP from ClinVar PMID:11565554; IAGP from ClinVar PMID:11823451; 1 more
- PHOX2B (paired like homeobox 2B): EXP from CTD PMID:12640453; IAGP from ClinVar; IAGP from ClinVar PMID:12631670; 12 more
- RET (ret proto-oncogene): EXP from CTD PMID:12086152; IAGP from ClinVar PMID:10090908; IAGP from ClinVar PMID:25741868
- TLX3 (T cell leukemia homeobox 3): ISS from MouseDO

Further genes annotated to more specific terms (2):
- MYO1H (myosin IH)
- LBX1 (ladybird homeobox 1)
